Organism: Rattus norvegicus
Source: Gene Ontology annotations
Aspect: molecular function
Evidence codes: ISO sequence orthology

Genes annotated directly (1):
- Wnt5a (Wnt family member 5A): enables, ISO

GO term: receptor tyrosine kinase-like orphan receptor binding
Binding to a receptor tyrosine kinase-like orphan receptor (Ror).
Identifier: GO:0005115
Parent terms: is a signaling receptor binding
